# Charcot-Marie-Tooth disease type 6

Organism: Caenorhabditis elegans
Source: Alliance of Genome Resources disease annotations
Evidence codes: IEA electronic annotation

A Charcot-Marie-Tooth disease that is characterized by early-onset optic atrophy resulting in progressive visual loss and peripheral axonal sensorimotor neuropathy with highly variable age at onset and severity.

Associated genes (3):
- fzo-1 (Transmembrane GTPase fzo-1): implicated via orthology, IEA based on MFN2 (Hsa)
- pdxk-1 (Putative pyridoxal kinase;pyridoxal kinase): implicated via orthology, IEA based on PDXK (Hsa)
- slc-25A46 (Solute carrier family 25 member 46): implicated via orthology, IEA based on SLC25A46 (Hsa), Slc25A46a (Dme), Slc25A46b (Dme), Slc25a46 (

Identifier: DOID:0080068
Synonyms: Charcot-Marie-Tooth disease 6; CMT6; hereditary motor and sensory neuropathy type 6; hereditary motor and sensory neuropathy, type VI; hereditary motor and sensory neuropathy VI; HEREDITARY MOTOR AND SENSORY NEUROPATHY WITH OPTIC ATROPHY
Parent terms: is a Charcot-Marie-Tooth disease
